# extracellular vesicle

Organism: Candida tropicalis MYA-3404
Source: Gene Ontology annotations
Aspect: cellular component
Evidence codes: IEA electronic annotation

Any vesicle that is part of the extracellular region.

Genes annotated directly: located in, IEA (64):
VAC8, BGL2, SAP9, XOG1, RHO3, PHM7, GPD2, SOD6, GAP4, TDH3, CTRG_04661, CTRG_04737, HEX1, YKT6, CTRG_04987, CTRG_03786, PLB5, SEC61, FAA4, PLB4.5, SAP8, ASC1, CTRG_05611, ERO1, ARF3,
PLB3, UTR2, SSO2, CTRG_01595, CTRG_02606, CHS3, PHR2, SUN41, RBE1, HSP90, CDC42, PMA1, SEC4, MP65, NCE102, CTRG_02336, CRH11, HGT7, ENO1, BMH1, CTRG_01856, RAC1, YCK2, ATC1, PGA4,
CTRG_02894, MSB2, MIR1, SUR7, CTRG_00434, RHO1, SAP10, POR1, SAP7, PHR1, CTRG_04180, YPT31, PGA52, MTS1

Identifier: GO:1903561
Parent terms: is a vesicle; is a extracellular membrane-bounded organelle
